SYT3 (Homo sapiens): relations recorded in curated interaction databases

SYT3 interacts with AP2A1 (HPRD) [PMID 7791877]; CTSD (IntAct) [PMID 32814053]; DDX39A (BioGRID) [PMID 32393512]; FNDC3A (IntAct/BioGRID) [PMID 28514442, 33961781]; HDAC6 (BioGRID) [PMID 35676659]; HTT (IntAct) [PMID 32814053]; KCNJ6 (IntAct/BioGRID) [PMID 32296183]; KLHL13 (BioGRID) [PMID 33961781]; KLHL9 (BioGRID) [PMID 33961781]; LMF2 (IntAct/BioGRID) [PMID 28514442, 33961781]; MADD (IntAct/BioGRID) [PMID 28514442, 33961781]; MRM1 (IntAct/BioGRID) [PMID 32296183]; MYH4 (IntAct/BioGRID) [PMID 28514442, 33961781]; MYH7 (IntAct/BioGRID) [PMID 28514442, 33961781]; NEFL (IntAct) [PMID 32814053]; PGK2 (IntAct/BioGRID) [PMID 28514442, 33961781]; RNF11 (IntAct) [PMID 32814053]; SNAP25 (BioGRID/HPRD) [PMID 10692432]; SYNCRIP (BioGRID/HPRD) [PMID 10734137]; SYT10 (IntAct/BioGRID) [PMID 28514442, 33961781]; SYT5 (HPRD) [PMID 10531343]; SYT6 (IntAct/BioGRID) [PMID 26186194, 28514442, 33961781]; WFS1 (IntAct) [PMID 32814053]; YES1 (BioGRID) [PMID 33961781].